Disease: Werner syndrome
Species: Mus musculus
Database: Alliance of Genome Resources disease annotations
Description: A progeroid syndrome characterized by premature aging and age-related phenotypes such as atherosclerosis, arteriosclerosis, cataracts, osteoporosis, soft tissue calcification, premature thinning, graying, and loss of hair, as well as a high incidence of some types of cancers and that has material basis in mutations in the WRN gene, on chromosome 8.
Identifier: DOID:5688
Synonyms: adult premature ageing syndrome; adult premature aging syndrome; adult progeria; Werner's syndrome; Werners syndrome; WRN
Parent terms: is a autosomal recessive disease; is a progeroid syndrome; is a Premature Aging; is a DNA Repair-Deficiency Disorders
Evidence codes: IEA electronic annotation; TAS traceable author statement

Associated genes (5):
- Blm (Bloom syndrome, RecQ like helicase): implicated via orthology, IEA based on SGS1 (Sce)
- Dna2 (DNA replication helicase/nuclease 2): implicated via orthology, IEA based on DNA2 (Sce)
- Exd2 (exonuclease 3'-5' domain containing 2): implicated via orthology, IEA based on Exd2 (Dme)
- Lmna (lamin A): implicated via orthology, IEA based on LMNA (Hsa)
- Wrn (Werner syndrome RecQ like helicase): implicated, TAS (Wrn<tm1Led>) PMID:16330174 | implicated via orthology, IEA based on WRN (Hsa), wrn (Dre), wrn-1 (Cel)
